# Ocular Toxoplasmosis

Organism: Rattus norvegicus
Source: Rat Genome Database disease ontology annotations
Evidence codes: ISO sequence orthology

Infection caused by the protozoan parasite TOXOPLASMA in which there is extensive connective tissue proliferation, the retina surrounding the lesions remains normal, and the ocular media remain clear. Chorioretinitis may be associated with all forms of toxoplasmosis, but is usually a late sequel of congenital toxoplasmosis. The severe ocular lesions in infants may lead to blindness.

Genes annotated directly (5):
- Il27 (interleukin 27): disease progression, ISO PMID:29779048
- Il10 (interleukin 10): ISO PMID:19026704
- Anxa1 (annexin A1): ISO PMID:22740770
- Il17a (interleukin 17A): ISO PMID:22927448 | treatment, ISO PMID:22927448
- Nod2 (nucleotide-binding oligomerization domain containing 2): susceptibility, ISO PMID:23100559

Identifier: DOID:9004945
Synonyms: ocular toxoplasmoses
Parent terms: is a Parasitic Eye Infections; is a toxoplasmosis
